microRNA set: ATP11C
Species: Homo sapiens
Database: miEAA, NPInter mature

microRNAs (38):
- hsa-miR-125b-2-3p
- hsa-miR-130b-3p
- hsa-miR-1537-3p
- hsa-miR-181a-3p
- hsa-miR-181b-5p
- hsa-miR-181c-3p
- hsa-miR-181d-5p
- hsa-miR-182-3p
- hsa-miR-196a-3p
- hsa-miR-196b-3p
- hsa-miR-216b-5p
- hsa-miR-217-5p
- hsa-miR-223-3p
- hsa-miR-26a-1-3p
- hsa-miR-26a-2-3p
- hsa-miR-30a-3p
- hsa-miR-30b-3p
- hsa-miR-30c-1-3p
- hsa-miR-30d-3p
- hsa-miR-30e-3p
- hsa-miR-31-3p
- hsa-miR-3154
- hsa-miR-3155a
- hsa-miR-339-3p
- hsa-miR-4262
- hsa-miR-431-3p
- hsa-miR-448
- hsa-miR-543
- hsa-miR-548d-3p
- hsa-miR-548s
- hsa-miR-548u
- hsa-miR-561-3p
- hsa-miR-607
- hsa-miR-608
- hsa-miR-641
- hsa-miR-652-3p
- hsa-miR-877-3p
- hsa-miR-935
